Organism: Homo sapiens
Source: TFLink, small-scale evidence

Targets (42):
- ALOX12 (arachidonate 12-lipoxygenase, 12S type): chromatin immunoprecipitation assay, inferred by curator [GTRD, ReMap, TRRUST]; PMID 20181616, 29087512, 29126285, 27924024
- BAALC (BAALC binder of MAP3K1 and KLF4): chromatin immunoprecipitation assay, inferred by curator [GTRD, ReMap, TRRUST]; PMID 22493267, 29087512, 29126285, 27924024
- BPI (bactericidal permeability increasing protein): chromatin immunoprecipitation assay, inferred by curator [GTRD, ReMap, TRRUST]; PMID 27924024, 29087512, 29126285, 14623259
- CCL3 (C-C motif chemokine ligand 3): chromatin immunoprecipitation assay, inferred by curator [GTRD, TRRUST]; PMID 27924024, 29087512, 12771199
- CCND2 (cyclin D2): chromatin immunoprecipitation assay, inferred by curator [GTRD, ReMap, TRRUST]; PMID 29087512, 19379567, 29126285, 27924024
- CD34 (CD34 molecule): chromatin immunoprecipitation assay, inferred by curator [GTRD, ReMap, TRRUST]; PMID 21873977, 29087512, 29126285, 27924024
- CD6 (CD6 molecule): chromatin immunoprecipitation assay, inferred by curator [GTRD, ReMap, TRRUST]; PMID 27924024, 29087512, 29126285, 19446338
- CSF1 (colony stimulating factor 1): chromatin immunoprecipitation assay, inferred by curator [GTRD, TRRUST]; PMID 9632776, 29087512, 27924024
- CSF1R (colony stimulating factor 1 receptor): chromatin immunoprecipitation assay, inferred by curator [GTRD, KEGG_via_DoRothEA, ReMap, TRRUST]; PMID 29126285, 27899662, 8585955, 9209363, 27924024, 29087512
- CSF2 (colony stimulating factor 2): chromatin immunoprecipitation assay, inferred by curator [GTRD, TRRUST]; PMID 29087512, 27924024, 20439113
- ELANE (elastase, neutrophil expressed): chromatin immunoprecipitation assay, inferred by curator [GTRD, TRRUST]; PMID 16247445, 29087512, 27924024
- FHL2 (four and a half LIM domains 2): chromatin immunoprecipitation assay, inferred by curator [GTRD, ReMap, TRRUST]; PMID 18768464, 29087512, 29126285, 27924024
- GP1BA (glycoprotein Ib platelet subunit alpha): chromatin immunoprecipitation assay, inferred by curator [GTRD, ReMap, TRRUST]; PMID 29087512, 29126285, 27924024, 17725493
- IFNG (interferon gamma): inferred by curator [IntAct_via_DoRothEA]; PMID 17377532, 24234451
- IL2 (interleukin 2): chromatin immunoprecipitation assay, inferred by curator [GTRD, IntAct_via_DoRothEA, ReMap, TRRUST]; PMID 29126285, 24234451, 27924024, 17466384, 17377532, 29087512
- IL3 (interleukin 3): chromatin immunoprecipitation assay, inferred by curator [GTRD, ORegAnno, PAZAR, ReMap, TRRUST]; PMID 29126285, 15735013, 26578589, 18971253, 27924024, 29087512
- ITGA2B (integrin subunit alpha 2b): chromatin immunoprecipitation assay, inferred by curator [GTRD, ReMap, TRRUST]; PMID 29126285, 12576332, 18316480, 27924024, 17725493, 29087512
- ITGAX (integrin subunit alpha X): chromatin immunoprecipitation assay, inferred by curator [GTRD, ReMap, TFactS_via_DoRothea]; PMID 12935984, 22761861, 29126285, 27924024
- ITGB2 (integrin subunit beta 2): chromatin immunoprecipitation assay, inferred by curator [GTRD, ORegAnno, PAZAR, ReMap, TRRUST]; PMID 29126285, 26578589, 18971253, 27924024, 12855590, 29087512
- JUN (Jun proto-oncogene, AP-1 transcription factor subunit): chromatin immunoprecipitation assay, inferred by curator [GTRD, ReMap, TRRUST]; PMID 27924024, 29087512, 29126285, 20959602
- KLF4 (KLF transcription factor 4): chromatin immunoprecipitation assay, inferred by curator [GTRD, ReMap, TRRUST]; PMID 19328795, 29087512, 29126285, 27924024
- KLK3 (kallikrein related peptidase 3): chromatin immunoprecipitation assay, inferred by curator [GTRD, HTRI, TRRUST]; PMID 22900683, 29087512, 27924024, 16237704
- KLKB1 (kallikrein B1): chromatin immunoprecipitation assay, inferred by curator [GTRD, TRRUST]; PMID 29087512, 27924024, 16237704
- LGALS3 (galectin 3): chromatin immunoprecipitation assay, inferred by curator [GTRD, ORegAnno, PAZAR, TFactS_via_DoRothea, TRRUST]; PMID 19020999, 26578589, 22761861, 18971253, 27924024, 29087512
- MAD2L1 (mitotic arrest deficient 2 like 1): chromatin immunoprecipitation assay, inferred by curator [GTRD, ORegAnno, PAZAR, ReMap, TRRUST]; PMID 29126285, 26578589, 20190817, 18971253, 27924024, 29087512
- MECOM (MDS1 and EVI1 complex locus): chromatin immunoprecipitation assay, inferred by curator [GTRD, ORegAnno, PAZAR, TRRUST]; PMID 22689058, 26578589, 18971253, 27924024, 29087512
- MPL (MPL proto-oncogene, thrombopoietin receptor): chromatin immunoprecipitation assay, inferred by curator [GTRD, ReMap, TRRUST]; PMID 29126285, 29087512, 18687690, 27924024
- MPO (myeloperoxidase): chromatin immunoprecipitation assay, inferred by curator [GTRD, ReMap, TRRUST]; PMID 29087512, 11023523, 29126285, 27924024
- MYH10 (myosin heavy chain 10): chromatin immunoprecipitation assay, inferred by curator [GTRD, ReMap, TRRUST]; PMID 22395608, 29087512, 29126285, 27924024
- MYL9 (myosin light chain 9): chromatin immunoprecipitation assay, inferred by curator [GTRD, ReMap, TRRUST]; PMID 29126285, 20876458, 22898599, 27924024, 29087512
- NCAM1 (neural cell adhesion molecule 1): chromatin immunoprecipitation assay, inferred by curator [GTRD, ReMap, TRRUST]; PMID 29087512, 16892559, 29126285, 27924024
- NF1 (neurofibromin 1): chromatin immunoprecipitation assay, inferred by curator [GTRD, ReMap, TRRUST]; PMID 29087512, 15988004, 29126285, 27924024
- NFKB1 (nuclear factor kappa B subunit 1): chromatin immunoprecipitation assay, inferred by curator [GTRD, ORegAnno, PAZAR, ReMap, TRRUST]; PMID 19686049, 29126285, 26578589, 18971253, 27924024, 29087512
- PF4 (platelet factor 4): chromatin immunoprecipitation assay, inferred by curator [ReMap, TRRUST]; PMID 21129147, 29126285, 17150917, 29087512, 23848403
- PIK3CD (phosphatidylinositol-4,5-bisphosphate 3-kinase catalytic subunit delta): chromatin immunoprecipitation assay, inferred by curator [GTRD, ORegAnno, PAZAR, ReMap, TRRUST]; PMID 29126285, 26578589, 19638627, 18971253, 27924024, 29087512
- PRKCQ (protein kinase C theta): chromatin immunoprecipitation assay, inferred by curator [GTRD, ORegAnno, PAZAR, ReMap, TRRUST]; PMID 29126285, 26578589, 18971253, 27924024, 29087512, 21252065
- RELA (RELA proto-oncogene, NF-kB subunit): chromatin immunoprecipitation assay, inferred by curator [GTRD, ReMap, TRRUST]; PMID 29087512, 19686049, 29126285, 27924024
- SLC22A4 (solute carrier family 22 member 4): chromatin immunoprecipitation assay, inferred by curator [GTRD, ReMap, TRRUST]; PMID 29126285, 17142562, 27924024, 18328148, 29087512, 15184985
- SPI1 (Spi-1 proto-oncogene): chromatin immunoprecipitation assay, inferred by curator [GTRD, ReMap, TRRUST]; PMID 29126285, 12576332, 18316480, 27924024, 29087512
- SYMPK (symplekin scaffold protein): chromatin immunoprecipitation assay, inferred by curator [GTRD, ReMap, TRRUST]; PMID 19328795, 29087512, 29126285, 27924024
- TIMP1 (TIMP metallopeptidase inhibitor 1): chromatin immunoprecipitation assay, inferred by curator [GTRD, ReMap, TRRUST]; PMID 29087512, 29126285, 27924024, 15051730
- VEGFA (vascular endothelial growth factor A): chromatin immunoprecipitation assay, inferred by curator [GTRD, ReMap, TRRUST]; PMID 29126285, 29087512, 21447743, 27924024

Transcription factor: RUNX1 (RUNX family transcription factor 1)
